Organism: Drosophila melanogaster
Source: Alliance of Genome Resources disease annotations
Evidence codes: IEA electronic annotation

Associated genes (1):
- Uba4 (Ubiquitin-like activating enzyme 4): implicated via orthology, IEA based on MOCS3 (Hsa)

Further genes annotated to more specific terms (3):
Mocs1, Mocs2B, cin

Disease: molybdenum cofactor deficiency
A metal metabolism disease characterized by encephalopathy that worsens over time resulting from the absence of molybdenum cofactor which leads to accumulation of toxic levels of sulphite and neurological damage.
Identifier: DOID:0111165
Synonyms: combined deficiency of sulfite oxidase, xanthine dehydrogenase and aldehyde oxidase; COMBINED MOLYBDOFLAVOPROTEIN ENZYME DEFICIENCY; MOCOD
Parent terms: is a metal metabolism disorder
Child terms with annotated genes: molybdenum cofactor deficiency type B (1); molybdenum cofactor deficiency type A (1); molybdenum cofactor deficiency type C (1)
